Organism: Homo sapiens
Source: ChEA3 tissue library, retina
Content: genes co-expressed with the factor in samples of this tissue

Co-expressed genes (300):
ZSCAN23, CPSF6, N4BP2, RBM12B, ZNF678, ACVR2B, CENPC, RFX3, RIF1, DCAF16, TAS2R14, CEP97, PGAP1, SUV39H2, SLCO5A1, KBTBD6, ZNF141, PHIP, AC092835.2, ZNF107, NHLRC2, PHF14, NAA16, CAND1, SP3,
LCOR, TRDMT1, NSUN6, LCORL, KIAA1586, SACS, ANKRD20A2P, ALG10, SPAST, CDH12P2, WRN, TAS2R20, STAG1, HAUS3, BTG1P1, CREB1, ZNF732, MTCL3, CCDC138, PBRM1, PCDHB18P, SMARCAD1, GPATCH2, TRIM13, CDCA4P1,
EGFEM1P, HNRNPU, LRP6, PURG, RP11-366M4.11, MTRF1, CHD7, RP4-777O23.3, FUT9, RMDN2, ZBTB10, CNTRL, ACMSD, ZMYM2, TAFA2, PTBP2, PCDHB19P, BCL11A, ADGRB3, TAS2R10, NSUN3, PHF20L1, MTF2, NRARP, AF131215.1,
PHOSPHO2, KLHL23, CEP170, DPY19L2, ZNF138, PTPRQ, RASA1, EXOSC3, TPR, CNTLN, AKT3, TAS2R19, ANGEL2, PCDHB12, DHX15, MPHOSPH9, CEP78, MMP16, SEPSECS, TTC21B, PDS5B, KALRN, GLYATL1P2, NKTR, DEUP1,
NFXL1, CCNT2, TGFBR1, RP3-382I10.7, EIF3EP1, RC3H2, C8orf44, UBR5, ZNF518A, TAS2R64P, ZNF704, ANKRD18EP, RP11-1023L17.1, ANKRD36C, ABCA11P, CASD1, CHD1, EBLN2, MASP2, FOXN2, TMEM170B, ZNF670, TMPO, RP11-33B1.1, ETNK1,
RP11-263K4.1, HADHAP1, DPY19L2P1, PMS1, PCDHGB8P, CEP135, XRCC5, ADGRA3, SKIL, ARL5B, THUMPD2, KLRA1P, CAVIN4, MATR3, RIMKLBP2, SNAPC3, KRT18P63, CBR4, OSGEPL1, SREK1, TAS2R15P, PSAPL1, DHX36, MSH4, RP11-159H10.1,
H2BC3, TRIM33, PDE7A, GPR135, ZNF454, RPSAP41, KRR1P1, ANKRD26, ELOCP19, NDUFAF7, ZNF292, TTC23L, PCDHGB9P, GAPDHP42, NCBP1, PVRIG, PCM1, EDRF1, TBL1XR1, ZNF852, TAS2R31, TAS2R46, ZDHHC21, ZBTB37, NODAL,
TRIM71, TAS2R13, AC159540.14, MRPS31P4, ANKRD36, CEP83, GNRHR, HECTD2, RP11-295P9.13, NHLRC3, PNPT1P1, AC092881.1, RP11-342L8.2, ITGB3BP, NSD3, UHRF2, ZC3H12C, RP11-673D15.7, CTC-493P15.2, DNA2, TRAPPC11, SLC10A7, RP11-472F14.4, TUBA5P, CEP85L,
BDP1, MRPL22P1, LRRTM3, BMS1P2, ZNF354C, P2RY1, LGR4, ZNF214, NUP35, MEIS1, CCDC39, ZSCAN12P1, RP11-381E24.1, KCNA3, RP11-568G11.4, PPIEL, OTUD4P1, YTHDC2, PANK3, TMEFF1, ZNF33B, CCT6A2P, ACTG1P1, CEP290, TAF13P2,
FUBP1, WDR33, PTP4A2P2, ANGPTL3, CLDN20, RP11-144O23.8, NUP54, ZBED8, RP3-509L4.3, RP11-974F13.5, RP4-635E18.9, U2SURP, ZNF660, SMAD9, DHX9, ZNF572, MYO16, KDM5A, SLC35E2A, DYNLT2, ZBTB41, RP11-631M21.7, GCFC2, CTD-2530H12.5, SOX11,
GUSBP2, GPR19, MED23, ZSCAN12, DCP2, DENND1B, AC006042.8, KRT17P8, RBBP4, CTC-563A5.4, DCLRE1C, CEP57L1, MSS51, SBF1P1, ATM, MAGI1, KCNRG, FAM76B, CREBZF, TAS2R30, PCDHA5, AC083862.6, MARCKS, C10orf105, TRIM24,
RP5-966M1.7, PHB1P4, GOPC, CBX5, CR848007.2, RP11-210N13.1, OSBPL9P4, CCDC15, RP11-500K19.2, STOX2, ATAD2B, PCDHB3, HMGB1P41, RP11-142C4.4, TET1, ERCC6L2, GUF1, AC006994.1, HNRNPLL, CCDC88A, PTCD3, RBBP4P2, PTP4A1P6, THSD7A, DNAJC24

Transcription factor: ZNF718 (zinc finger protein 718)
